# negative regulation of vascular endothelial growth factor production

Organism: Xenopus tropicalis
Source: Gene Ontology annotations
Aspect: biological process
Evidence codes: IEA electronic annotation

Any process that stops, prevents or reduces the frequency, rate or extent of vascular endothelial growth factor production.

Genes annotated directly (1):
- sars1 (seryl-tRNA synthetase 1): acts upstream of or within, IEA

Identifier: GO:1904046
Synonyms: down regulation of vascular endothelial growth factor production; down regulation of VEGF production; down-regulation of vascular endothelial growth factor production; down-regulation of VEGF production; downregulation of vascular endothelial growth factor production; downregulation of VEGF production
Parent terms: is a negative regulation of cytokine production; is a regulation of vascular endothelial growth factor production
Regulates: negatively regulates vascular endothelial growth factor production
